Disease: Combined oxidative phosphorylation defect type 17
Species: Homo sapiens
Database: Orphanet rare diseases and associated genes
Description: Combined oxidative phosphorylation defect type 17 is a rare, genetic, mitochondrial disorder due to a defect in mitochondrial protein synthesis characterized by infantile-onset of severe hypertrophic cardiomyopathy (that occasionally progresses to dilated cardiomyopathy) associated with failure to thrive, global development delay, muscular hypotonia, elevated serum lactate and complex I deficiency in skeletal muscle biopsy. Intellectual disability, pericardial effusion and a mild cardiac phenotype have been also reported.
Identifier: ORPHA:369913
Parent terms: is a Mitochondrial disease with hypertrophic cardiomyopathy; is a Mitochondrial disorder due to a defect in mitochondrial protein synthesis

Associated genes (1):
- ELAC2 (elaC ribonuclease Z 2): disease-causing germline mutation(s), PMID:23849775
